GO0031396 regulation of protein ubiquitination
Homo sapiens, miEAA, miRWalk GO mature

microRNAs (26):
hsa-miR-331-3p, hsa-let-7d-5p, hsa-let-7c, hsa-miR-375-3p, hsa-miR-590-3p, hsa-miR-128-3p, hsa-miR-21-5p, hsa-miR-335-5p, hsa-miR-320c, hsa-miR-93-5p, hsa-let-7c-5p, hsa-miR-373-3p, hsa-miR-615-3p, hsa-miR-204-5p, hsa-miR-210-3p, hsa-miR-98-5p, hsa-miR-142-3p, hsa-miR-130b-3p, hsa-miR-100-5p, hsa-miR-423-5p, hsa-miR-222-3p, hsa-miR-155-5p, hsa-miR-101-3p, hsa-miR-140-5p, hsa-miR-484,
hsa-miR-26b-5p
